Disease: spondyloepimetaphyseal dysplasia, PAPSS2 type
Species: Homo sapiens
Database: GenCC gene-disease validity submissions
Identifier: MONDO:0019666

Genes (1):
- PAPSS2 (3'-phosphoadenosine 5'-phosphosulfate synthase 2): strong (autosomal recessive, Ambry Genetics); strong (autosomal recessive, Labcorp Genetics (formerly Invitae)) PMID:9771708 PMID:19474428; supportive (autosomal recessive, Orphanet) PMID:9771708; definitive (autosomal recessive, G2P) PMID:9714015 PMID:19474428; 1 more
